Organism: Homo sapiens
Source: GenCC gene-disease validity submissions

Genes (1):
- TBC1D20 (TBC1 domain family member 20): moderate (autosomal recessive, Ambry Genetics); strong (autosomal recessive, Labcorp Genetics (formerly Invitae)) PMID:24239381; strong (autosomal recessive, PanelApp Australia) PMID:24239381 PMID:32162791; definitive (autosomal recessive, G2P) PMID:24239381

Disease: Warburg micro syndrome 4
Identifier: MONDO:0014296
